GO term: mannosyltransferase activity
Species: Candidozyma auris
Database: Gene Ontology annotations
Description: Catalysis of the transfer of a mannosyl group to an acceptor molecule, typically another carbohydrate or a lipid.
Identifier: GO:0000030
Parent terms: is a hexosyltransferase activity
Child terms with annotated genes: alpha-1,6-mannosyltransferase activity (1); GPI mannosyltransferase activity (2); alpha-1,4-mannosyltransferase activity (1)
Aspect: molecular function
Evidence codes: IEA electronic annotation

Genes annotated directly: enables, IEA (27):
B9J08_000132, B9J08_000400, B9J08_000681, B9J08_001216, B9J08_001228, B9J08_001907, B9J08_001908, B9J08_001916, B9J08_002074, B9J08_002123, B9J08_002874, B9J08_002879, B9J08_003016, B9J08_003051, B9J08_003091, B9J08_003692, CJI97_000682, CJI97_001378, CJI97_001390, CJI97_002188, CJI97_002265, CJI97_002568, CJI97_002569, CJI97_002935, CJI97_003164,
CJI97_003195, CJI97_003767

Further genes annotated to more specific terms (2):
B9J08_003366 B9J08_001397
